# MSX1 (msh homeobox 1)

Organism: Homo sapiens
Source: RegNetwork

Targets (24):
CGA, CREBBP, DKK1, DLK1, HEY1, LHX2, MSX1, MSX2, NOTCH3, PAX3, PAX9, PIAS1, POU2F1, RGS7, SP1, SUMO1, SUMO2, TAF1, TBP, TLE1, TLE4, TLE5, TP53, ZHX2
